Organism: Mus musculus
Source: miEAA, NPInter mature

microRNAs (9):
- mmu-miR-1249-3p
- mmu-miR-182-5p
- mmu-miR-195a-5p
- mmu-miR-199a-5p
- mmu-miR-199b-5p
- mmu-miR-296-5p
- mmu-miR-411-3p
- mmu-miR-682
- mmu-miR-7229-5p

microRNA set: A330032B11Rik
